PFOCR Pathways 2023
Organism: Homo sapiens
Source: Enrichr
Each entry lists genes read from a pathway figure of a published paper.

## PMC5033717 F1
Genes: NOTCH3, NOTCH4, NOTCH1, NOTCH2, RBPJ

## PMC4478945 F8
Genes: MTHFD2, SHMT2, SARDH, MTHFR, MTR, TYMS, DHFR

## PMC4479266 F8
Genes: EGR1, MEF2C, SOX18, VWF, PECAM1

## PMC4479818 F1
Genes: MTRR, CBS, BHMT, MTHFD1, MTHFR, MTR, TYMS, DHFR

## PMC4479845 F6
Genes: TBP, CCL12, CCL4, FOS, CCL2, CCR5

## PMC2756058 F1
Genes: MCEE, MMAB, MMAA, MMACHC, MMADHC, CBL

## PMC4480196 F1
Genes: CD4, RHEB, GAPDH-PS15, TSC2, TSC1, GAPDH, FOXP3

## PMC4480226 F1
Genes: MAVS, TBK1, IRF3, TRAF3, TLR7, PDC, TLR3

## PMC4480235 F5
Genes: RHOA, LSP1, KSR1, TNF, RAF1

## PMC4480265 F2
Genes: CARD9, BCL10, CXCL2, TNF, CXCL1, MALT1

## PMC4482087 F6
Genes: GAL, OAF, CASTOR3P, MET, NRG2

## PMC4482087 F7
Genes: NOM1, TAL1, RFX1, NRG2, FBP1, PGM1

## PMC4482723 F1
Genes: TDO2, QPRT, KMO, IDO1, IDO2

## PMC8067389 F3
Genes: NOTCH1, JAG1, JAG2, SOX2, STAT3, HES1, HES5

## PMC4484471 F8
Genes: CDH5, HGF, MACC1, TWIST2, TWIST1, GC

## PMC4486131 F5
Genes: SMAD3, SMAD2, CDH2, CDH11, CDH1

## PMC4486731 F3a
Genes: AR, NRAS, CDK4, BRAF, KRAS, GRB2, MDM2

## PMC4487780 F1
Genes: NMNAT2, NAMPT, NMNAT1, QPRT, NAPRT, ACMSD, CD38, NMNAT3

## PMC4488672 F5
Genes: LEF1, SHH, WNT3A, IHH, GLI1

## PMC4488795 F2
Genes: TG, ELOVL6, FAS, LRP6, PCSK9, LDLR

## PMC4489880 F1
Genes: APC, MYC, LRP6, AXIN2, LRP5

## PMC4489880 F5
Genes: FRMD6, SHH, TAFAZZIN, NF2, EGFR

## PMC4490154 F1
Genes: SET, CITED4, NRG1, PTEN, IGF1

## PMC4490281 F1
Genes: ARC, EEF2K, EEF2, EIF4E, MTOR

## PMC4490529 F7
Genes: NQO1, SRXN1, GSTP2, GSTP-PS, GSTP1, FTH1, SOD2

## PMC3091524 F3
Genes: RAD51, WRN, TOPBP1, ATM, ATR, ATRIP

## PMC4491517 F1
Genes: TBC1D1, PC, PCX, OGT, TSC2, TSC1, CD36, MTOR

## PMC3980079 F1
Genes: PKM, TG, PC, CAT, CPT2, PCX, LPL, CD36

## PMC4491883 F1
Genes: BCR, ZAP70, SYK, BTK, BLNK, MTOR

## PMC4491987 F6
Genes: IRS1, RHEB, PDCD4, TSC2, TSC1, PDK1

## PMC4493053 F7
Genes: MYCN, GSK3B, SHH, SMO, SUFU, PTCH1, PTEN, MTOR

## PMC4851234 F2
Genes: PPM1B, RIPK3, XIAP, TRADD, TNF, TRAF2, MLKL, RIPK1

## PMC4494932 F6
Genes: SRC, CXCR4, PTEN, AFP, MTOR

## PMC7022878 F10
Genes: GPX1, CAT, GSR, IL16, KEAP1, NOS2, SOD2

## PMC4495377 F5
Genes: NNT, MTHFD2, MTHFD2L, SHMT2, MTHFD1

## PMC4496162 F4
Genes: CYLD, TRADD, PGAM5, FADD, TRAF2, MLKL, TLR3

## PMC4496240 F7
Genes: SMAD5, BMP2, SMAD4, GADD45A, SMAD1, CDK2, BAX

## PMC4497368 F1
Genes: EPO, STAT3, BAX, TIMP1, MMP9, EPOR, JAK2

## PMC4498564 F1
Genes: CPO, FECH, ALAD, UROD, UROS, AIP

## PMC4499510 F1
Genes: GSK3B, APC, TNKS, LRP6, LRP5

